microRNA set: glossopharyngeal nerve development
Species: Homo sapiens
Database: miEAA, miRPathDB GO Biological process mature

microRNAs (2):
- hsa-miR-6132
- hsa-miR-6836-5p
